Organism: Mus musculus
Source: miEAA, miRTarBase mature

microRNAs (3):
mmu-miR-329-3p, mmu-miR-362-3p, mmu-miR-466q

microRNA set: Ffar3
